# Isolated polycystic liver disease ORPHA:2924

Organism: Homo sapiens
Source: Enrichr library Orphanet Augmented 2021
Set type: genes associated with a disease
Resource: http://www.orphadata.org/

Genes (103):
- ABL1 (ABL proto-oncogene 1, non-receptor tyrosine kinase)
- ACTN4 (actinin alpha 4)
- AGRN (agrin)
- AHCY (adenosylhomocysteinase)
- ALDH18A1 (aldehyde dehydrogenase 18 family member A1)
- ANKRD52 (ankyrin repeat domain 52)
- AP3D1 (adaptor related protein complex 3 subunit delta 1)
- ATAD3A (ATPase family AAA domain containing 3A)
- ATN1 (atrophin 1)
- B4GALT2 (beta-1,4-galactosyltransferase 2)
- CALR (calreticulin)
- CASKIN2 (CASK interacting protein 2)
- CDH24 (cadherin 24)
- CEP170B (centrosomal protein 170B)
- CIZ1 (CDKN1A interacting zinc finger protein 1)
- CLUH (CLUH binding protein of NUMT mRNA)
- CNOT12 (CCR4-NOT transcription complex subunit 12)
- CPSF1 (cleavage and polyadenylation specific factor 1)
- CUL7 (cullin 7)
- DAG1 (dystroglycan 1)
- DDX42 (DEAD-box helicase 42)
- DNAAF5 (dynein axonemal assembly factor 5)
- DVL3 (dishevelled segment polarity protein 3)
- DYNC2I2 (dynein 2 intermediate chain 2)
- EEF2 (eukaryotic translation elongation factor 2)
- EIF3C (eukaryotic translation initiation factor 3 subunit C)
- EIF4G1 (eukaryotic translation initiation factor 4 gamma 1)
- FAM234A (family with sequence similarity 234 member A)
- FASN (fatty acid synthase)
- FLNB (filamin B)
- FOXP4 (forkhead box P4)
- GALNT2 (polypeptide N-acetylgalactosaminyltransferase 2)
- GANAB (glucosidase II alpha subunit)
- GCN1 (GCN1 activator of EIF2AK4)
- GLIS2 (GLIS family zinc finger 2)
- HDLBP (high density lipoprotein binding protein)
- HNRNPAB (heterogeneous nuclear ribonucleoprotein A/B)
- HNRNPUL1 (heterogeneous nuclear ribonucleoprotein U like 1)
- HSP90B1 (heat shock protein 90 beta family member 1)
- HSPG2 (heparan sulfate proteoglycan 2)
- HYOU1 (hypoxia up-regulated 1)
- ILF3 (interleukin enhancer binding factor 3)
- KDELR1 (KDEL endoplasmic reticulum protein retention receptor 1)
- KHSRP (KH-type splicing regulatory protein)
- KIF7 (kinesin family member 7)
- LARP1 (La ribonucleoprotein 1, translational regulator)
- LMNB2 (lamin B2)
- LONP1 (lon peptidase 1, mitochondrial)
- LRP5 (LDL receptor related protein 5)
- MAST2 (microtubule associated serine/threonine kinase 2)
- MEX3D (mex-3 RNA binding family member D)
- MMP15 (matrix metallopeptidase 15)
- MTA1 (metastasis associated 1)
- MTSS2 (MTSS I-BAR domain containing 2)
- NACC1 (nucleus accumbens associated 1)
- NFE2L1 (NFE2 like bZIP transcription factor 1)
- NHSL3 (NHS like 3)
- NLGN2 (neuroligin 2)
- NOMO1 (NODAL modulator 1)
- NR2F6 (nuclear receptor subfamily 2 group F member 6)
- NT5DC2 (5'-nucleotidase domain containing 2)
- P4HB (prolyl 4-hydroxylase subunit beta)
- PAK4 (p21 (RAC1) activated kinase 4)
- PCGF2 (polycomb group ring finger 2)
- PLCB3 (phospholipase C beta 3)
- PLXNB1 (plexin B1)
- POFUT1 (protein O-fucosyltransferase 1)
- PRKCSH (PRKCSH beta subunit of glucosidase II)
- PRPF19 (pre-mRNA processing factor 19)
- PRRC2A (proline rich coiled-coil 2A)
- PSMD3 (proteasome 26S subunit, non-ATPase 3)
- PTBP1 (polypyrimidine tract binding protein 1)
- PTMS (parathymosin)
- PTPN23 (protein tyrosine phosphatase non-receptor type 23)
- PYCR1 (pyrroline-5-carboxylate reductase 1)
- RHBDF1 (rhomboid 5 homolog 1)
- RRBP1 (ribosome binding protein 1)
- SCAF1 (SR-related CTD associated factor 1)
- SCRIB (scribble planar cell polarity protein)
- SEC61A1 (SEC61 translocon subunit alpha 1)
- SEC63 (SEC63 protein translocation regulator)
- SHB (SH2 domain containing adaptor protein B)
- SIX5 (SIX homeobox 5)
- SLC25A10 (solute carrier family 25 member 10)
- SLC39A7 (solute carrier family 39 member 7)
- SLC4A2 (solute carrier family 4 member 2)
- SMPD4 (sphingomyelin phosphodiesterase 4)
- SND1 (staphylococcal nuclease and tudor domain containing 1)
- SREBF2 (sterol regulatory element binding transcription factor 2)
- SSRP1 (structure specific recognition protein 1)
- TAF15 (TATA-box binding protein associated factor 15)
- TEAD3 (TEA domain transcription factor 3)
- TMEM214 (transmembrane protein 214)
- TNPO2 (transportin 2)
- UBA1 (ubiquitin like modifier activating enzyme 1)
- UBAP2L (ubiquitin associated protein 2 like)
- VARS1 (valyl-tRNA synthetase 1)
- WIZ (WIZ zinc finger)
- ZBTB12 (zinc finger and BTB domain containing 12)
- ZC3H7B (zinc finger CCCH-type containing 7B)
- ZDHHC9 (zDHHC palmitoyltransferase 9)
- ZNF512B (zinc finger protein 512B)
- ZNF768 (zinc finger protein 768)
